microRNA set: diadenosine hexaphosphate catabolic process (GO:1901909)
Species: Mus musculus
Database: miEAA, GO Annotations indirect mature

microRNAs (5):
mmu-miR-19b-3p, mmu-miR-26a-5p, mmu-miR-301b-3p, mmu-miR-3065-5p, mmu-miR-340-5p
